Organism: Schizosaccharomyces pombe
Source: PomBase single-locus phenotype annotations

Genes whose perturbation gives this phenotype (4):
- dis2 (type 1 serine/threonine-protein phosphatase catalytic subunit Dis2): dis2-1 (unknown, Not assayed or wild type, microscopy) PMID:9200612
- atb2 (tubulin alpha 2): ban5-996 (unknown, Not assayed or wild type, microscopy) PMID:8876193
- nda3 (beta-1 tubulin): nda3-KM311 (amino_acid_mutation, Not assayed or wild type, microscopy) PMID:9200612
- alp14 (microtubule polymerase alp14): alp14delta (deletion, cell growth assay) PMID:11369198

Phenotype: interphase microtubules absent from cell
A cell phenotype observed in the vegetative growth phase of the life cycle in which the cell does not contain detectable cytoplasmic microtubules during interphase of the mitotic cell cycle.
Identifier: FYPO:0006102
Synonyms: absent interphase microtubules; cytoplasmic microtubules absent from cell during mitotic interphase; interphase cytoplasmic microtubules absent from cell; interphase microtubules absent from cell during vegetative growth
Parent terms: is a cytoplasmic microtubules absent from cell
